Organism: Homo sapiens
Source: Harmonizome dataset Pathway Commons Protein-Protein Interactions
Set type: interacting protein
Association: protein-protein associations from low-throughput or high-throughput protein-protein interaction data
Measurement: association by data aggregation

Genes (73):
ARR3, ARRB2, ATP13A2, BCAR1, CAV1, CCR5, CD164, CD4, CD74, CDC42, CTSG, CXCL12, CXCL14, CXCR5, DBN1, DNM1, DPP4, ELANE, GNA12, GNA13, GNAI1, GNAI2, GNAI3, GNAO1, GNAZ,
GNB1, GNG2, GRK2, GRK3, GRK6, HGS, HLA-C, HSPA8, ITCH, JAK1, JAK2, JAK3, LCK, MYBL2, MYH9, P4HB, PIK3CA, PIK3CB, PIK3CG, PIK3R1, PIK3R6, PIM1, PRKCD, PTK2, PTPN11,
PTPN6, PTPRC, PXN, RAC1, RALA, RALB, S1PR3, SDC4, SOCS1, SOCS3, SSH1, ST13, STAM, STAT1, STAT2, STAT3, STAT5A, STAT5B, SUMO4, TLR2, UBC, USP14, VAV1

Gene set: CXCR4
chemokine (C-X-C motif) receptor 4. This gene encodes a CXC chemokine receptor specific for stromal cell-derived factor-1. The protein has 7 transmembrane regions and is located on the cell surface. It acts with the CD4 protein to support HIV entry into cells and is also highly expressed in breast cancer cells. Mutations in this gene have been associated with WHIM (warts, hypogammaglobulinemia, infections, and myelokathexis) syndrome. Alternate transcriptional splice variants, encoding different isoforms, have been characterized. [provided by RefSeq, Jul 2008] (NCBI Entrez Gene Database, 7852)
Link: http://www.ncbi.nlm.nih.gov/gene/7852
